Organism: Homo sapiens
Source: Orphanet rare diseases and associated genes

Associated genes (1):
- RIPK1 (receptor interacting serine/threonine kinase 1): disease-causing germline mutation(s) (loss of function), PMID:30026316

Disease: Immune dysregulation-inflammatory bowel disease-arthritis-recurrent infections-lymphopenia syndrome
A rare genetic immune disease characterized by early onset of recurrent bacterial, viral, and fungal infections, chronic inflammatory bowel disease, gastritis, and inflammatory polyarthritis. Patients present with diarrhea, vomiting, hepatosplenomegaly, mouth ulcers, perianal abscesses, chronic lung disease with bronchiectasis, and failure to thrive. Occurrence of a skin rash associated with lymphocytic vasculitis has also been reported. Immunologic abnormalities include variable T-cell lymphopenia, decreased natural killer cells, and decreased B-cells with variable hypogammaglobulinemia.
Identifier: ORPHA:529977
Parent terms: is a Immune dysregulation with inflammatory bowel disease; is a Rare genetic systemic or rheumatologic disease; is a Immune dysregulation disease with immunodeficiency; is a Rare rheumatologic disease
